Gene list: Negative Regulation of Organelle Organization (GO:0010639)
Species: Homo sapiens
Database: Enrichr library GO Biological Process 2026
Set type: genes annotated to a Gene Ontology biological process
Resource: http://www.geneontology.org/

Genes (43):
- ABHD17A (abhydrolase domain containing 17A, depalmitoylase)
- ACAA2 (acetyl-CoA acyltransferase 2)
- ADCK1 (aarF domain containing kinase 1)
- AKT1 (AKT serine/threonine kinase 1)
- BAK1 (BCL2 antagonist/killer 1)
- BCL2L1 (BCL2 like 1)
- BNIP3 (BCL2 interacting protein 3)
- C11orf65 (chromosome 11 open reading frame 65)
- CLSTN3 (calsyntenin 3)
- CLU (clusterin)
- FLCN (folliculin)
- FNIP1 (folliculin interacting protein 1)
- FXN (frataxin)
- FZD9 (frizzled class receptor 9)
- GHITM (growth hormone inducible transmembrane protein)
- GPX1 (glutathione peroxidase 1)
- HGF (hepatocyte growth factor)
- HSPA1A (heat shock protein family A (Hsp70) member 1A)
- HUWE1 (HECT, UBA and WWE domain containing E3 ubiquitin protein ligase 1)
- IFI6 (interferon alpha inducible protein 6)
- IGF1 (insulin like growth factor 1)
- IQCJ-SCHIP1 (IQCJ-SCHIP1 readthrough)
- LILRB2 (leukocyte immunoglobulin like receptor B2)
- MAPT (microtubule associated protein tau)
- MPV17L (MPV17 mitochondrial inner membrane protein like)
- MTOR (mechanistic target of rapamycin kinase)
- MUL1 (mitochondrial E3 ubiquitin protein ligase 1)
- NOL3 (nucleolar protein 3)
- OMA1 (OMA1 zinc metallopeptidase)
- OPA1 (OPA1 mitochondrial dynamin like GTPase)
- PINK1 (PTEN induced kinase 1)
- PPARG (peroxisome proliferator activated receptor gamma)
- PPIF (peptidylprolyl isomerase F)
- PRELID1 (PRELI domain containing 1)
- PRKN (parkin RBR E3 ubiquitin protein ligase)
- PSMD10 (proteasome 26S subunit, non-ATPase 10)
- SETMAR (SET and mariner transposase domain methyltransferase)
- SLC25A5 (solute carrier family 25 member 5)
- SLC35F6 (solute carrier family 35 member F6)
- TFRC (transferrin receptor)
- TMEM14A (transmembrane protein 14A)
- TRIAP1 (TP53 regulated inhibitor of apoptosis 1)
- VAT1 (vesicle amine transport 1)
